GO term: cyclin E2-CDK2 complex
Species: Macaca mulatta
Database: Gene Ontology annotations
Description: A protein complex consisting of cyclin E2 and cyclin-dependent kinase 2 (CDK2). Cyclins are characterized by periodicity in protein abundance throughout the cell cycle. Cyclin-dependent kinases represent a family of serine/threonine protein kinases that become active upon binding to a cyclin regulatory partner.
Identifier: GO:0097135
Parent terms: is a cyclin-dependent protein kinase holoenzyme complex
Aspect: cellular component
Evidence codes: IBA biological aspect of ancestor; IEA electronic annotation

Genes annotated directly (1):
- CCNE2 (cyclin E2): part of, IBA; IEA
